# pervasive

Organism: Homo sapiens
Source: Harmonizome dataset GeneRIF Biological Term Annotations
Set type: biological term
Association: gene-biological term associations from literature-supported statements describing functions of genes
Measurement: association by literature curation

Genes (13):
- DBH (dopamine beta-hydroxylase)
- SLC6A4 (solute carrier family 6 member 4)
- MECP2 (methyl-CpG binding protein 2)
- ARF6 (ARF GTPase 6)
- TP53 (tumor protein p53)
- OXTR (oxytocin receptor)
- BDNF (brain derived neurotrophic factor)
- CXCR3 (C-X-C motif chemokine receptor 3)
- PSEN1 (presenilin 1)
- TYRP1 (tyrosinase related protein 1)
- GAD1 (glutamate decarboxylase 1)
- PPM1D (protein phosphatase, Mg2+/Mn2+ dependent 1D)
- APP (amyloid beta precursor protein)
